GATA3 (part 1 of 4)
Homo sapiens, Harmonizome dataset ENCODE Transcription Factor Targets

GATA binding protein 3. This gene encodes a protein which belongs to the GATA family of transcription factors. The protein contains two GATA-type zinc fingers and is an important regulator of T-cell development and plays an important role in endothelial cell biology. Defects in this gene are the cause of hypoparathyroidism with sensorineural deafness and renal dysplasia. [provided by RefSeq, Nov 2009] (NCBI Entrez Gene Database, 2625)

Link: http://www.ncbi.nlm.nih.gov/gene/2625
Set type: transcription factor
Association: target gene-transcription factor associations by binding of transcription factor near transcription start site of gene
Measurement: transcription factor DNA-binding by ChIP-seq

Genes (10639):
ADHFE1, C4orf36, PACRG, HARS2, HEATR1, MRGPRF, CEP131, CSRNP3, SNHG7, RPL32, IP6K2, MMP3, TRIT1, GPC6, RPS6KC1, RBBP4, ANKS1B, AKT2, PON2, ID1, ATP6V1C1, PMS2, DCAF6, DHRS7, JRKL,
SUV39H2, SNORD113-4, SETDB2, NOP2, MRFAP1L1, CTF1, HES5, HIGD2B, ZKSCAN2, NDUFA5, GLDC, MMS22L, HDHD5-AS1, UFM1, TBX2, SPAST, NCSTN, STAT5B, CNOT1, RFFL, PODXL, BRAP, DHRSX, RGS6, PAIP1,
VPS13B, TJP1, SNORD12, ARPC4, MIR3936, SRSF12, ANKRD17, ZSWIM1, EGLN1, DENND2D, BAIAP2, IRX3, CUL2, SLC40A1, MIR1204, ENO1-AS1, BLTP3A, PSME4, KRTAP3-2, IQUB, RHOT1, NOAZFP, MIGA2, NSMCE2, CD99L2,
ASB6, SACK1D, HEATR4, SLC25A19, CARMIL1, LOC100287042, LOC100506844, MANBAL, ATF1, ETV1, CRTC2, TIMM21, NOP53, PLEKHH1, ZC3H12D, NFATC2IP, KRR1, CKLF-CMTM1, MS4A8, LAMB1, SNORD1A, MTHFS, LIMA1, ITGB3, EYS,
TLCD1, MRPL12, DPP4, ABHD10, MOB2, POLR1H, SMIM14, COX15, PRKAG2, RXYLT1, GPM6B, MIR3664, HNF1B, COX6C, NME7, EXOSC7, ANKRA2, RANBP6, PRPF40B, ITPRID2, KIAA0753, MYH10, ZNF721, KIF20B, MIR3126,
PHOX2A, ZC3H4, C4orf46, ASCC3, CCDC181, PAN2, STK32B, CNTLN, VAMP1, MSRB2, CYP2R1, TBCCD1, TFE3, ZMIZ1, PLA2G4B, PLXDC1, MRPS17, ZNF608, HCFC2, MIR4280, PHKG2, MAP1LC3B2, FAM120AOS, FBXO11, FOXK2,
MED18, VPS37B, STAP2, PIGY, CSRP3, SF3B6, KCNK15, RPS8, GCSH, ZFAND2B, TTC5, LOC100289361, SENP6, LY6E-DT, UBE2F-SCLY, ATG2B, TUG1, DIS3L2, COG1, THAP5, SLC39A9, DIPK1B, FAM50B, SNRPD3, ZMYM2,
PHYH, NUP188, GREM2, MIR3941, LSM11, UTP15, ELF5, SRSF1, SNORA21, RAB11FIP1, FERMT3, TSLIG3B, TRERF1, SNX15, TCEAL1, LPAR1, MYBL1, CDR2L, MAPK14, ASAP1-IT1, PPP1CC, ARID1B, SETMAR, GRIPAP1, IL13RA1,
PDCD2L, MTDH, MLF2, DNASE1L3, TRAF4, PREP, MSANTD4, HNF1A-AS1, LRIG3, ARHGAP18, ECI2, SOX2-OT, RHCG, USP13, CLTB, YIPF3, ESM1, SUGCT, ARMC10, ITGAV, YWHAQ, SRP19, FAM168B, ATXN2L, PAQR4,
VAV3, BTBD18, SPECC1, NOL8, PAK5, TIPRL, EFTUD2, BTBD7, PRDM4, NOSIP, ATP8B4, GNPNAT1, AGFG2, EXOSC8, KCTD6, STEAP2, MIR1912, YAF2, MNT, EIF5B, PCMT1, RIGI, CASP4, PLS3, TALDO1,
DCTN1, SNORD35A, PSPH, HADHB, KBTBD8, GSTCD, CDC42EP2, PAPOLG, SS18L1, NDUFC1, CCL22, LOC643802, TEAD4, TOX4, DMAP1, CEP152, CKLF, FAM53B, NAB2, SPRR2A, TMEM14B, MIX23, CXCR4, TSC1, SNORA26,
TMEM184A, SPHK2, GAS2L1, ZNF433, SNORA38, ARID4B, SBF2, ANKRD24, PHF1, SCRN2, SPO11, PMS1, C18ORF21, ACADSB, RPL21, CDC42SE2, RAB8A, WASHC4, CRTAC1, INTS14, NPBWR1, ARB2A, SBK2, AP4B1, MIR631,
SMARCA1, PNPT1, DMD, ICAM5, TIA1, MIR1229, CELSR2, FAM120A, MTARC1, MIR3653, DRC12, MSX2, METAP1D, TM7SF2, SNORA5B, DOK6, OR6C65, SKIDA1, DNAJA3, IL21, TPCN1, PSPC1, NCBP2, NOTCH1, HLTF,
SRSF4, AKAP7, WDR55, DTD1, ZKSCAN1, PTPMT1, LSM3, TGOLN2, ZNF296, C3orf36, MSMB, LYSMD3, FZD6, ADGRF4, SDR39U1, MEGF10, ARMS2, TTLL11, ARL14, BPHL, ZFYVE26, TSPAN15, GPR156, GNAI1, RPL26,
RILP, NELFCD, KCTD7, PLPPR4, LENG9, FUBP1, ZNF593, LOC100506085, CAPN7, MAPK6, GGCT, WASHC2C, VPS35, BTBD6, CZIB, GLIPR1L1, TMEM186, GATAD2B, ENDOD1, FMN1, ZC3H12B, DECR2, HDGFL3, LINC00323, RTL8A,
ROPN1B, NCOA2, MYCL, MRPS23, HTR3E, ITGA2, CCL28, ERLEC1, NCAPD2, MIB1, TBX18, TDRD7, INKA2, KDM7A, CDS1, MIR20A, ZC2HC1C, LAMA5, NAT8B, YWHAB, IQCN, ABHD5, P2RX7, RECQL, ZNHIT2,
LUC7L2, CTSO, METTL6, CATSPERD, NAT10, HELQ, PTMS, FSAF1, DHX33, PATJ, MISO1, LRRK1, ZNF440, AHCYL1, MRPL30, BCAS1, SLC2A13, HSD52, FKBPL, KLHDC1, HMGA1, SOX13, LSG1, TRIM25, MIR4476,
PAN3, MYT1L, CEP170B, CACNA2D3, MIR4470, NUDT8, ZNF460, LOC646999, BRK1, DPM3, RPL21P28, RPS14, GRK6, AKAP1, TMEM170A, BAG2, ZFC3H1, MIR4472-2, DNAJC27-AS1, IMPG2, PRDM11, ZBTB2, PRIM2, TMPRSS7, HOXC12,
TINF2, HEATR5A, PHB2, NPHP4, KRT4, AHSA1, SNORA11B, LIN28B, RB1CC1, MRPL16, KCNK3, RPL23AP32, TBC1D20, THOP1, MIR4426, CUEDC1, RALGAPB, TFAM, TDRD1, EPN3, ST20, NDUFAB1, HSPD1, CCDC39, SH2D3C,
DCAF15, ZNF787, RDX, ITSN2, AASS, ARHGAP5-AS1, ADH5, TMEM154, ALDH6A1, STAT6, MACROD2-AS1, TEX44, SNORD12B, NTHL1, CEP295, DNAJC5B, EPHA6, NUDCD2, CYP24A1, TK2, STX8, RELCH, COX7C, HPS4, INSIG2,
EOLA2, SFXN5, ZNF775, BCAT2, CWH43, SRSF10, CAPN2, AVIL, SNORA14B, EHBP1L1, USP15, SGCA, CLMB, FBXO32, FGFR2, ZNF331, UBE2V2, TRAF7, SLCO4C1, PYROXD2, RSAD1, NEDD8-MDP1, STK4, GADD45A, SACK1G,
DDX3Y, ARL13A, CERKL, MIR23C, PTCD2, WTAP, KNTC1, CGN, LOC100289230, AGGF1, TRAF3IP2-AS1, RNF130, MRPL21, KRT86, IQCB1, DIP2B, MIR193A, RPL13AP20, BICRAL, UCA1, RAB15, METTL1, THOC5, ROMO1, DDX55,
CLDN25, AP3S2, LINC00235, IFIT3, ERO1A, TCP11L2, SVOP, OGFRL1, PFN4, GFER, MIR4521, KCNS3, MICOS10, LRRC43, PRSS27, MIR4678, IMPACT, DRC9, MZF1, NDRG3, SOCS3, UNC50, CCDC122, APLF, TBC1D22B,
LRP4, MRPL18, SPA17, TXNDC15, RNF121, CERS3, MTMR14, RIT2, FAM161B, SEC14L5, UGT2A2, NCOA4, ADGRD1, SNORD113-5, UQCC3, ACTR3B, COPS7A, KLF14, RGMB, SGMS2, HOPX, BAG1, HNF1A, GARRE1, GAL3ST1,
WWC1, RTTN, CCZ1, PBLD, WDR89, DNAAF9, TEX47, MIR4523, TSTD1, COQ10B, BLOC1S3, GPR160, INAVA, ARHGEF17, GPATCH2, SH3GL3, RPS19, MCCC1, JADE3, DCDC2B, SNORD36C, CEMP1, LINC00612, STING1, NUDT1,
ACKR2, PPP1R7, FAN1, CFAP276, DUSP10, BTBD19, HCCAT5, MAP3K20, SLC52A3, ZNF615, FANCL, OR2C3, EEF1D, RHOBTB2, BRWD3, MCUB, SRRM3, HDAC2, HIP1, CNPY2, ACVR2A, RDH13, TNFRSF10B, YLPM1, LOC644961,
VGLL4, GET3, TIMELESS, LOC283731, SLAIN2, TMC3, SNORA5C, SEPSECS, RNF145, FBXW11, GK, UNC13C, P2RX4, HAUS8, CLP1, PIP5KL1, MIR2276, TOR1A, BMP8B, SNAR-E, KIAA0319, EFNA3, PGRMC2, GUCY2EP, YWHAZ,
BUB3, MIR3148, TFAMP1, B3GAT3, PCDH12, EML1, RANBP2, KL, PRPF3, TMBIM6, PDE7A, LRP12, UBIAD1, ETV6, MIR3120, CLIC6, TMEM169, EIF4A3, MCUR1, PLA2R1, CEPT1, LIPT2, SRD5A3, BMP15, HIVEP3,
TNFSF15, LOC100270746, RASA2, PALM3, LYSMD1, LOC100506178, HNRNPAB, ACP6, KCND3, SHOC2, PALMD, ATP6V0A1, ZFTRAF1, SERINC4, DNAH14, SLIRP-OT1, KRTAP22-2, MYPN, FGG, CDH2, PANK2, OPN3, GPRIN3, LOC100505716, IDS,
DNAJC18, PYCR2, MINK1, LOC100507194, BANP, UBXN1, H2AC20, INTS4, RAD51AP1, RPL13P5, ASPSCR1, H2AC19, OVOL2, SPATA2, ANKFY1, UBL4A, SIPA1, COPS8, DSE, TGFBR1, CYP26A1, HAP1, RRP15, SMURF2, POP7,
MBNL2, SLC2A1, MRGBP, SVEP1, SCYL2, GABRA2, MICU2, FERMT2, CSNK2A1, CFAP119, LOC285629, MED9, TBC1D23, PTGER4, ZNG1A, ACBD5, LARS1, KAT6A, BRD8, COA7, BSN, PRL, ATG101, CFAP410, METTL26,
IL31RA, TSPYL1, ZNF16, TSPAN5, DST, ZNF321P, MIR302C, LINC02389, ATP11C, MIR23AHG, OR8S1, B3GNT4, H2BC4, TTC39A, LRRC2, PCDHGC3, KIAA0319L, ENPP4, TLE2, MARF1, DONSON, CUL7, ZHX3, TNFSF10, EPS8,
SPINK14, PHTF1, PABIR3, AMDHD2, ARRDC3, SLX9, LETM1, G0S2, CDS2, MICOS10-NBL1, MIR3687-1, ARMCX5, MIR550A2, GSG1, ZBTB1, FBXW5, FOSB, SNORD59A, SYPL1, CLU, PTPN2, CGA, BRMS1, SLC18A1, KCNH7,
KNSTRN, PCDHB14, LINC00471, ENTPD5, ZNF614, POU4F1, POMK, PSMD12, MIR3648-1, SFT2D3, LOC728819, HES3, POMP, GJD4, FDXR, KRT33B, CAHM, ALX1, PNPO, SLN, PLEKHG2, RABGGTB, MIR4729, MIR4637, SEC24C,
GPR37L1, SACK1E, ORC1, TNNT2, SGPL1, NXT2, APLP2, THEM4, CA13, TDRD12, SLC4A2, C5, ADRA1B, ANTXR2, C11orf16, HEY2, NPAS2, GINS3, TARDBP, SLC44A3, OR6M1, GEMIN8, DXO, ADPRH, DENND6A,
CKS2, CERS6, NEMP1, EXOC2, ZNF727, FAM156A, SELENOT, HRH4, SNORD47, METTL13, SAMD15, AATF, LUC7L, UBTF, CS, NAGLU, AURKB, PRTG, GLRX, LDAF1, MIR4420, CYB5R1, CREB3, ZDHHC17, TSEN15,
SUGT1P3, SNRPB2, ZNF222, GBP3, FFAR4, BSG, TMEM11, MAFA, CATSPERB, ERAP1, LINC01011, MYO5C, PCDHB11, CLDN5, LOC100288181, DDR2, SNX27, MIR3978, UCHL3, AOAH, RNF2, ATP5MC1, RPA3, CD1B, IL1RAPL1,
LOC643339, TBCA, VIM, AASDHPPT, CAPZA2, ETFDH, AP3S1, ZNF443, C6orf62, OAS3, ZNF703, PXYLP1, CHD2, LOC148709, ZNF18, NUGGC, CUL3, AP1M1, BCAT1, FANCE, MED13L, KBTBD12, CXCL2, C1orf162, SLC38A2,
UBA1, KIF23, AMACR, KIAA0825, RAC1, MRPL22, STMN4, H1-5, CUX2, QSOX2, AZIN1, LOC285627, KLHDC4, MAPDA, MIR3622A, LCMT2, TRIM4, POLR3C, TPD52, ATP5F1B, ZNF320, PIK3C2G, ADAM17, TFRC, YME1L1,
FPGS, ANGPT2, CFAP97, CDKL1, KLHL14, KYAT3, PRKCH, SH3BP5, POLE, CCL1, PUM1, WSB2, PP14571, UBL3, LOC339807, RPS27A, RNF125, ARFGAP2, DDX1, USP33, ACBD3, MIR4767, KIF9, SLF2, TSSC4,
ZNF680, CD46, RAB33A, ARHGEF18, PTPN23, MYH7B, SQSTM1, SENP2, TAF5, ISCA2, ACY3, RTL9, OMG, PLIN1, EI24, UGCG, LOC648987, IFT74, MIR3652, LOC644656, HCFC1, SLC26A3, ZNF829, SPTBN5, MED12,
ELOVL2, SNORD54, SPAG4, FAM135B, FAM124A, ISL2, SRARP, CDCA7L, MOSMO, ALDH7A1, CTU2, NIPBL, GALK2, UAP1, MAML2, SLC25A28, ZNF8, DUSP6, LINC03033, SLC25A23, C21orf91, FHAD1, SRP9, INA, RPS23,
ANAPC10, CAMK4, PPCDC, TTC12, NUDT16L1, EMC8, ZC3H3, RTKN, SLC13A4, SLC22A23, NRBF2, DISP3, MIR212, CNOT2, SRR, LOC154449, UBXN11, AOPEP, ZDHHC6, ZCCHC4, NBPF10, NUF2, MOB3B, HNRNPA1P10, FZD2,
PCIF1, MIR4785, TMEM121, RNF39, PIK3R2, PRH1-PRR4, F3, SULT2B1, TNKS, KCNV1, MIR3180-5, ZDHHC2, SNHG3, MIR760, RIBC1, FAM149B1, CDIPT, ZNF839, CFL1, ZNF585A, NEK11, HNRNPF, MYLK-AS1, MCM7, OVCA2,
DBNDD2, UNC45A, SERPINH1, HEY1, CSNK1G1, MTCH1, LYRM2, UQCRHL, TTF2, H2BC20P, MDH2, CA8, EMC6, HIVEP1, HMGB1, DNAJB9, ROBO2, XG, C22orf46P, POLM, STX3, TPMT, SNRPN, ST7, EHD1,
ZDHHC1, ZNF764, PCDHGB1, MIR4754, MVB12A, ANGPT1, NSRP1, ARID2, SOAT1, TCF7L2, SNORD114-31, XRCC5, OGFOD1, DCAF4, SWAP70, BAG5, OTULINL, SIRT1, ABCA10, OSTN, RAMAC, SAT2, FZD5, POMGNT2, RUSC2,
SYCE2, CSPG5, C12orf57, GPR108, GRWD1, PMVK, MAML3, HTR2B, MRPL40, GPATCH4, FPGT-TNNI3K, ANKRD18DP, LYN, MTFR1, SAYSD1, PPP4R2, CLEC11A, MIR365B, PCDHGA6, DDX3X, LRRC34, C19orf73, SKIC3, SNORD49A, SLC35A3,
DYNC1LI1, SNORA78, SNRPE, AURKAIP1, GUK1, SHPRH, BCRP2, YBX1, SVIP, MIR423, RTN4RL2, GSTA4, SLC22A24, UBE2F, MRPL3, RERE, SLC13A5, OXA1L, SETD9, RRAS, PDK1, TNFSF18, ADGRL2, NDUFAF7, THAP8,
ELOVL6, RPS9, ANKS1A, RCL1, FGL2, ZW10, PCTP, ARF6, LAMP2, THRB, DUSP11, PROCR, OSBPL6, VKORC1, LINC01547, PSMD6, MBTPS1, RPS10-NUDT3, EID2, XRCC2, FKBP15, KMT2A, HOATZ, TACO1, ZG16B,
RBL2, ZFX, PRECSIT, TELO2, NDST4, FANCD2, PCYT2, HGS, OPRD1, DTYMK, COPE, CHN1, ING5, FAM110A, SYF2, RRAGD, SGCG, GMNC, IER3, FMO5, CLUL1, TXNRD3, ADSS2, PRPF40A, KCNH1,
SRPX2, NMNAT1, VPS26B, CEACAM22P, MRPL51, MIR3663, CMTM2, RNF217-AS1, DOP1B, LINC00474, PHOSPHO2, NOX3, CRADD, EEF2K, RESF1, EIF2A, FAM9C, ANTXR1, LMO3, PTPN4, APPL1, ZFAT, TAF4B, RNF150, VEGFC,
ECHS1, SC5D, DMAC2, SNORD96A, ADRA1D, THNSL1, CFAP95, LMCD1, COG7, B3GNT5, SNORD80, RPS7, COPS6, NSD2, C1QTNF6, EHD4, EWSR1, MTERF4, ALG2, PCNX2, PHTF2, STAMBPL1, SPAG7, DNAH8, COPS2,
FABP9, PCYOX1L, NCRUPAR, MEX3C, DUSP23, TOPORS, H2AC17, CLDN3, SSNA1, PFN1, FOXA1, EYA1, REV1, SESN3, TMSB10, GIMAP5, RPS6, PLEKHH3, CCDC97, TPH2, PPFIA3, FCF1, USPL1, MIR3127, MIR551B,
CCNT2, INHBB, LAMB3, TMED7, ZNF681, PRAC2, H2BC13, DUSP8, ASIC4, AAK1, TLCD4-RWDD3, TBC1D32, EDRF1, DUSP14, TMED7-TICAM2, SRF, F11R, CXCL12, TXNL4A, MYO18A, SIAH1, KCNJ15, SLC41A3, ADAM7, SASS6,
MIR3660, AXL, FSTL5, TJP2, SUOX, ZBTB33, SHCBP1L, FBXL17, RCBTB1, ZNF276, TBX4, SUMO2, SLEAR, PCDHA4, LOC730102, MARK2, EDN1, RIDA, RANBP1, ACACA, DENND4B, CGGBP1, MIR4714, USF1, IRF2BP2,
H3-3A, HOGA1, PAFAH1B1, C19orf12, DLG4, IGF2-AS, TXNDC16, FRMD6-AS1, BCAR3, ZFP91, LOC642846, LIN28A, ESRP2, NEIL3, DNAAF2, LBH, NDUFV2, MIR548AL, AGBL3, H3C12, INPP4B, TICRR, ZFYVE28, S1PR2, MIR4510,
ANKRD46, BANF2, REEP3, TRIM59, TPK1, MIR30D, ALDOC, RASSF3, MIR4314, OXTR, CEP350, BDKRB2, CLK1, SAFB2, H2BC10, PSMB4, SLC25A45, TAOK3, SATB1, ANKRD2, ANKH, BRIP1, MFF, BRD3, SCARNA3,
SPRING1, EXD3, SNORA24, LINC01546, OR10Z1, GPX8, CNDP1, WDR82, PIPOX, COP1, TBX6, TSR2, SNORA3B, ZNF875, DRC10, ZG16, S100A2, H4C12, CHIC2, H2AC12, CIZ1, TBC1D8B, SNORD37, TRIM65, SLC35B3,
TEN1-CDK3, USF2, HMCES, MIR4443, MAP3K10, NKTR, INTS10, RAB37, KMT5B, SPNS2, PSMC6, SCAND1, ZNF568, SRCIN1, ZBTB42, ZNF286A, ATF7IP, CACNA1H, NFKBID, ICE1, DDX4, MAFF, PLK1, TPRG1, EN2,
MYL12B, ACVR1B, GOLGA5, TMEM51, PTS, CEP63, PPP4C, NECAB1, PIN4, GUSB, MMP16, SEPTIN7, MRPS16, CWC25, PVT1, RALA, SNORA11, MED22, RNF6, SNORD114-9, BBS4, GTF3C2, MYO19, TRMO, SPATA2L,
B3GALT2, RAB9B, RAD17, ZNF605, PAXIP1, LGSN, MAPKAPK5, PIWIL3, GPX4, COQ7, RNF7, FAP, SMC1A, ZNF248, SMIM29, NAP1L1, CREBZF, MIR599, C12orf60, HMGN5, NHLH2, NLE1, ZDHHC24, MXD1, METTL25,
DNMT1, CPLX4, LOC100287010, FBXL15, ZNF702P, AKR1B1, DIRC1, IL23R, MARCHF9, TRMT44, TMEM268, ZNF420, SMAD3, SLC43A2, MATCAP2, UQCRFS1, ZFAND6, CBLN2, BBS5, METTL15, ALMS1, C1QL4, MIR3117, DCTN5, ZFP30,
ARF4, ACTN2, PSMA7, LRRN4, SRRT, CENPB, SNRNP40, PLIN5, TIGD1, SNORD114-12, NR2F6, NMNAT2, UFSP2, C8orf76, RUNX1, BAMBI, ZBTB5, MAP4K3, DLEU2, RBBP8NL, CXXC5, AP4M1, RCSD1, GLRB, CBX3P2,
METTL9, ZMPSTE24, SLC25A44, GANAB, TSEN54, PPARD, FLJ12825, MARCHF3, MLLT10, ROCK1P1, MANBA, PER2, DEFB132, CDC25C, TES, KCNB1, ZNF136, SIL1, REPS1, PPRC1, RHOT2, POLR2B, IL20, LOC100288846, ZNF41,
C7, GPR82, PEX19, IL18, ING4, SLITRK6, UBE2V1, LINC00242, ADSS1, LSM14B, RREB1, CENPC, DYNC2H1, CSTPP1, TMPO, CCT4, CASD1, IGF2BP3, HYCC2, CYP4F3, RORA, SNORD114-26, SNORD73A, RNF44, MIR4744,
PGP, CCDC63, TAF1A, POPDC1-AS1, CHN2, SFN, ANKRD45, HBG2, SPTBN4, NR2F2, CLTA, PYDC1, RPA2, GTPBP8, PTBP3, ZNF140, LDLR, UBP1, OR6N2, RNASEK-C17orf49, LOC100506804, AGPAT5, FKBP9, ZBTB41, PDE4A,
GAN, STN1, NAA80, MIR5047, CIBAR1, LOC729966, SERINC5, COBLL1, TMED10, KCTD3, SDF2L1, ARV1, ZMAT3, FAM216A, SNORD18A, CLNS1A, THUMPD3, ECD, PPP3CA, MTRFR, FBXO17, SYTL2, FOSL1, RAVER1, RRM2,
USP32, PDSS1, ZCRB1, ACTN3, EIF1, ATP6V1D, MARCHF6, GNB4, KIAA1586, HS6ST2, PCBP1-AS1, MRPL27, MYADM, LOC100131496, MIR4526, UNKL, FYB2, CCT6B, TCAM1P, DARS2, FIS1, FSTL3, DNAJA2, SAMD12, GTPBP3,
S100A12, SNAP47, FLAD1, RSRC1, HASPIN, MARK4, C2CD4A, DUS4L, HNRNPA1, SYNGR2, APEX2, MAL2, MIR1236, DCLK2, SEH1L, RAF1, IL13, SNORD50B, EXOC1, TSPAN2, NR1I3, PROM2, EIF3D, LOC100499484, PPP4R3A,
C11orf87, IMMT, SARNP, RFESD, GLG1, MUCL3, TMEM105, TRAPPC4, SNORA80B, NRBP1, GABRA3, SLFN11, POGLUT2, LOC100130417, TACSTD2, LAMC1, PBK, DLG2, FHL2, RAPH1, WDR25, PLPP4, EXD1, ZNF598, MYLIP,
ZBED11, HSD17B4, ZNF439, NUCLEOLIN, FAABTP, SMAD2, TRIM7, EMP3, ZNF502, B3GALT4, OR6C68, MIR4282, GPR19, CCAR2, DNAAF5, TEN1, MIER2, HMGA1P7, PURB, COX4I1, NIPA1, TTC14, FAM174C, SETDB1, RALBP1,
ELAVL2, RMDN1, CCND3, RAD51D, CIB3, NRIP1, EMC4, OR8K3, ZNRD2, CHRNB3, ATAD1, KPNA6, DPY19L1, CCNK, RBP2, FYTTD1, TBC1D3P1-DHX40P1, TMOD2, CANX, PDZD2, RASA3, CTNNA3, BTRC, MROH7, C1orf198,
ANXA11, ARAP2, PIF1, TMEM217, RP9, MED16, KIAA1549L, SLC27A4, SCGB2B3P, MBNL3, SLCO5A1, DDIT4, SLC25A40, VTI1A, SCARNA16, TRAF3IP2, MDN1, CPSF2, PATL1, AGBL4, MIR3152, LENG8, OR2B2, SOCS5, INTS7,
SLC25A51, MIR4490, MIR181A1, NCAPG, PIGO, LOXL4, MBTPS2, UBR7, EXOSC2, MIR3651, PGLS, LARP7, IGSF9, SLC14A1, KMT5C, MIR1251, IL13RA2, MRGPRE, MKI67, TECTA, MTERF2, CHCHD7, USO1, TRIM2, HHIPL2,
SCAF11, ZKSCAN5, TAAR2, SERPINE1, RELT, LINC00112, MIR4779, CXorf58, KDSR, LYZL2, ADAMTS14, AMZ2, RPS20, SNORD124, FBXO4, GOLT1B, RAB2A, PLGRKT, TVP23B, SIM2, MRPL32, TLR6, LAMTOR4, RBBP8, HPS3,
GOLGA8B, ZNF503, MRPL24, FRMD6, AP5M1, MIR4677, SPTSSA, WDR13, YIPF5, H2BC11, MTFR1L, SNED1, ZNF646, COTL1, SNORA52, B4GALT6, PCYOX1, CFL2, LMLN, RPS26, BFAR, DHODH, ATP6V0E1, CSNK1E, MIR4698,
POLR2F, CDH26, DBR1, PIK3R4, NDUFS4, PER1, ANO8, TRMT61A, RBM43, ERO1B, SNORD34, METTL8, MAFG-AS1, OCLN, ACER3, PDE8A, PTGS2, H4C13, SCIN, DCUN1D3, H2AZ2, NEK9, WBP1, SPSB1, PLCE1,
G6PD, LINC01963, ARL8A, PCOLCE2, SEZ6, SCN3B, OR2G2, RMND5B, SELENOP, QDPR, PIMREG, ZNF10, IMPDH2, UBE2Z, BRCA1, SNORD114-1, PTPRK, DLG1, XRRA1, SUDS3, ZNF462, MIR30E, CYRIB, LY86-AS1, CRIP3,
MTG2, MIR623, PLRG1, SSR4, C1QTNF7, CPSF3, GDI2, ZNF397, YARS1, ZNF43, LAD1, RILPL2, TM9SF4, DOK7, IRS2, ST6GALNAC2, MIR618, TUT7, MIR3197, WWOX, FAM161A, E4F1, SNORD36B, CGRRF1, SHROOM1,
ZNF641, MGAT2, FCHO2, POM121, ADAP2, LRR1, KANK2, PLAA, SELENOW, PYM1, PCDH1, RASSF4, MIR320C2, FRS3, NUDT15, IL4, GTF2H3, VWA3A, RTRAF, MTO1, SULF1, ARIH2, INSL6, SH3BGR, SENP3-EIF4A1,
CYP4Z1, DGKE, RPL13AP17, ZFAND1, SLITRK1, GCLC, MGLL, ZNF470, KLK13, CPPED1, CUL1, HCAR1, LMTK2, NDUFA3, ELOC, COL22A1, SUGP1, YY1, CD200R1L, NIF3L1, CLIP1, ALDH8A1, LOC646903, ALCAM, ATP13A1,
PON1, MCHR1, WWC2, MIR1264, HNRNPLL, TMEM135, STBD1, MIR1287, RASGEF1B, ATP6V0A2, TRPC4AP, TSLP, MIR4295, GSTZ1, PPM1B, JAK2, SNORD74, ZNF579, GRK4, MIR548AD, NOL11, P3H4, PPP1R36, HSPA4L, RPL15,
HAUS6, ELP2, HIBCH, FASTKD5, MAK, HYCC1, TIGD5, TIAL1, HAO2, LBR, SIRT4, CTPS1, MIR4774, LEMD3, EBPL, NDOR1, DNAJC2, NOS1AP, RIMS2, LINC00189, RAB3GAP2, BPESC1, CASP2, RNU11, ZNHIT3,
SEC13, PSMG1, TTYH2, REEP5, ZNF442, ETV3, TMEM9B, RNF112, DPAGT1, NDUFAF5, AVL9, ORC5, GYS2, TTC23, CPEB2, TMEM179, DLC1, RNU12, SWT1, TSPYL5, MIR4328, NAALADL2, ABT1, UBL5, BNC1,
RNASE7, NR2F1, MIR4483, UMPS, HSPB2-C11orf52, IGIP, XPO1, MYZAP, VEGFA, KLF4, PRKCI, SEPTIN12, PABPC1L, SNW1, PRPF4, USP30, SIGLEC5, LINC02872, UBE3C, MIR17, MIR18A, RADX, ATL2, RIOX1, TNFRSF18,
MED1, TUBA1C, CDK15, POT1, DBIL5P, TMEM41A, FZD8, LOC340017, KRTAP21-3, FAM171B, SAMD8, EXTL1, ZNF750, PRDM10-DT, ST6GALNAC6, CCDC137, PAXX, SLC2A3, SET, CYFIP2, MIR200C, TAF6L, MIR4252, PJVK, ARFRP1,
PRR13, ZNF282, KCTD11, MTMR9, LZTR1, HMGN3, ARHGAP10, ZNRF1, MYO9A, WDR74, GARIN5B, MAP2K7, HSPA2, ITFG1, COX8A, TSGA10, COMMD1, SOD2, MIR605, PMF1-BGLAP, TMEM123, TMEM33, MRPL35, CATSPER3, ARID5B,
SMAD7, JPH2, SLC4A7, NSMCE3, YIPF4, SMPDL3A, PRKACA, MRPS14, PEX16, ITCH, MYH9, USP1, PTCHD4, MIEF2, POLR3E, OSER1, PRDM10, LINC00222, MKNK2, MIR4703, PRRX1, SNORA33, ARHGEF12, TGFA, SLC36A1,
ZC3H15, WASF1, SNORD16, TSHZ2, NCKAP1, SCAMP3, RBM33, SMG7, MTMR4, TTBK2, RAB18, GHITM, EFCAB14, LINC01551, MEIG1, RAB25, LINC02817, COMMD4, LINC02909, TSSK4, SNORA5A, ERI1, ADCYAP1, MOB4, FCAR,
IRX6, KITLG, ZZZ3, IFI35, CUEDC2, PPEF1, ABCE1, TFAP4, ZNF625-ZNF20, NUP35, POLR2A, RIC1, SNX14, LOC100130264, TMA16, C3orf52, KRT19, TMEM101, RHBG, KLHL40, DLG5, TKT, RCC2, GPR137, IRGM,
MIR1224, LHFPL7, WASL, MTR, TNFRSF1A, BCAS4, CCKBR, MON1B, WBP2, SUCLG2, NEO1, SNORA48, PLAUR, MIR630, MIR4657, TRMT5, IRF7, SNORD31, PRKDC, LOC100505715, ABCB7, GPR183, OR5M9, COX5A, LGMN,
LY6K, KLHL2, NRP1, CENPA, ZNF134, CREB1, PPBPP2, COX20, COMMD5, HOXB6, LINC00158, MIAT, PRKN, TAS2R13, ASPN, CEP19, MIR4450, JPT1, C5orf24, HIP1R, CXADR, STPG4, BACE2, PECAM1, PSMC1,
COQ6, UGT2B15, CLIC3, EP400, TLR4, OIP5-AS1, CDC50CP, MIR4308, RPS24, CLMN, TRIM69, MIR569, MAK16, DDX31, MRPS11, CCDC88C, MYO1E, OGA, H2AC25, ATP10A, TRIM38, ARG2, STX18, KRTAP4-8, AFG3L1P,
CSTF2T, FUT5, ITPKC, PLPP3, SEC23IP, LINC00273, CCM2, WAC, HMGCS1, E2F7, AVPI1, GLCCI1, RUVBL1, TSFM, ABHD12, RPS21, ZNF335, PALM2AKAP2, VPS29, POLR2E, EIF2B2, DLX6, FAAP24, RFX3, PGAM5,
MRPL42, UCK2, APOH, SHC3, DDX39A, NOL4L, PPM1H, SNIP1, ESCO2, MIR4741, CMAS, PTPA, HES4, ZFPM2, RAP2B, PROSER2, ARPC5L, PCDHA11, STON1, MPST, THG1L, GSK3B, CDON, ZNF767P, P4HTM,
MRRF, SNHG28, WDTC1, CDC27, LINC03042, SLC60A2, TAF13, SPATA20, POP1, KLHL25, FTCDNL1, ECSIT, USP43, ADAMTS10, MTIF3, MTA2, GUF1, SCAI, DYNLT2, SNORD2, SLC33A2, NBN, KLHL15, DDX46, ZNF341,
WDR47, GABRG2, HOXB9, SIK3, NCOR1, MIR211, MIR1298, CSNK1A1, MGME1, DKK1, FNIP2, LOC284023, GRHL2, GNAT3, UBE2N, GSS, MIR4639, PHC1, LOC100132781, NIPSNAP1, RAB28, SSBP4, SRD5A1, ST8SIA1, FBF1,
HSPE1, SOD1, IGDCC3, NFATC4, NUCKS1, SLC13A2, LINC01599, GAA, CLPSL2, MAIP1, EPPK1, BIRC3, CRIP2, ZFP2, SARM1, N4BP2L2-IT2, HSPH1, HMOX2, DDX43, INTS1, ABTB3, ZBTB18, PRRT1, GADD45G, TCOF1,
KCNB2, HAUS2, RTL1, MED7, SDK1, PCGF2, ZNF664, ZNF664-FAM101A, H1-10-AS1, GNG5, TMEM212, TLNRD1, NGDN, MIR214, EXT2, TBCC, EXTL2, PNPLA2, TOMM5, LOC339874, DNAAF19, SH2D1B, ITGB1BP1, MYO3B, PGD, NONO,
WDR87, CBX3, ACTL10, CCNE2, VIP, TGFB1, YARS2, IGHMBP2, MIR3175, SCAMP1, MOSPD2, KHDRBS1, CLGN, BLOC1S1-RDH5, SURF2, FUT4, PPME1, NOP14, OR2T1, TRAPPC12, KLHL5, VSIG10L, ZGRF1, ACD, GLO1,
GOLPH3, MAFG, LPP, SDC2, POLR2G, SACK1A, GALE, ANKRD44, MINDY1, ZNF684, DDAH1, CCT6A, SOX12, CSTF3, MIR132, SPIRE2, BMI1, ZNF563, MEF2A, SNRPC, C9orf43, SDF2, DAGLB, ATP6V1H, CRCT1,
SUB1, RBM42, WDR44, STK39, WNK1, SHARPIN, SPATA13, KATNA1, EPCIP-AS1, RPUSD4, ARL3, HEXIM2, TRMT13, VSX2, CNOT7, MIR4705, ID3, MIR92A1, RASAL2, UNC13D, LOC100505782, IGFBP6, CLDND1, ZNF562, ZNF268,
ARPP19, ASH1L, RPL3, POLDIP3, MIR4530, COX17, ULK3, B4GALNT3, ZEB2-AS1, CIMIP6, PLEKHG7, MB, SLC6A19, MPDU1, CHMP1A, NRM, CCDC85C, CWC15, TARBP2, SASH1, NFE2L1, SNORD48, MRGPRX1, MIEN1, TPT1,
RNPS1, HERPUD2, RPSA, LTV1, CCDC126, NMRAL1, H2BC5, AGL, ATP13A3, LOXL2, AASDH, ITSN1, DSCAM-AS1, MKRN1, RASEF, RPS13, ZNF736, NKX2-2, TUBG2, ZNF629, PEX2, SCAF4, NOBOX, RPPH1, CEP250,
BICD1, GRID2, COPA, CTNNA1, VMA12, SART1, ZNF23, TMEM80, SNORD114-24, MBTD1, FLJ37035, RGS2, YPEL5, C11orf65, SMARCE1, EPB42, C6orf52, GABRP, KCTD2, ELP1, POLA1, DRAM1, DBF4, VCF2, PPP1R35,
GAPDH, MIR4674, CCN2, CUBN, FAM163B, GALNT1, GGT7, TPR, GSC, NUCB1, LYL1, EDN3, OBI1, KSR2, EEF1A1, PEBP1, DGKD, MTNR1A, RP2, IFRD1, MFSD8, RPL26L1, SMAGP, KAT5, CNNM3,
SP2, DDB2, TIMM22, EQTN, ZNF845, B3GNT2, CEBPA, SLC25A16, ZNF146, ENOPH1, RBFOX3, IL15, OGDH, FAM229B, NECTIN3, NLRX1, PRKAA1, DACT2, RBM47, ZNF394, NUP133, HUS1, NEDD8, RNF40, STARD5
